# plasmatocyte primordium

Organism: Drosophila melanogaster
Source: Alliance of Genome Resources curated wild-type expression

A(n) primordium that develops into some embryonic/larval plasmatocyte.

Genes expressed here (122):
- aay (astray): (embryonic stage 12, RNA in situ); (embryonic stage 11, RNA in situ)
- Ack-like (Activated Cdc42 kinase-like): (embryonic stage 11, RNA in situ); (embryonic stage 12, RNA in situ)
- Adf1 (Adh transcription factor 1): (embryonic stage 11, RNA in situ); (embryonic stage 12, RNA in situ)
- Adgf-A (Adenosine deaminase-related growth factor A): (embryonic stage 12, RNA in situ); (embryonic stage 11, RNA in situ); 2 more
- Arf6 (ADP ribosylation factor 6): (embryonic stage 11, RNA in situ); (embryonic stage 12, RNA in situ)
- Arl8 (ADP ribosylation factor-like 8): (embryonic stage 12, RNA in situ); (embryonic stage 11, RNA in situ)
- betaTub60D (beta-Tubulin at 60D): (embryonic stage 11, RNA in situ); (embryonic stage 12, RNA in situ)
- bgm (bubblegum): (embryonic stage 11, RNA in situ); (embryonic stage 12, RNA in situ)
- Bsg (Basigin): (embryonic stage 11, RNA in situ); (embryonic stage 12, RNA in situ)
- car (carnation): (embryonic stage 11, RNA in situ); (embryonic stage 12, RNA in situ)
- Cat (Catalase): (embryonic stage 12, RNA in situ); (embryonic stage 11, RNA in situ)
- CD98hc (CD98 heavy chain): (embryonic stage 11, RNA in situ); (embryonic stage 12, RNA in situ)
- CDase (Ceramidase): (embryonic stage 12, RNA in situ); (embryonic stage 11, RNA in situ)
- CG10286 (uncharacterized protein): (embryonic stage 12, RNA in situ); (embryonic stage 11, RNA in situ)
- CG10413 (uncharacterized protein): (embryonic stage 12, RNA in situ); (embryonic stage 11, RNA in situ)
- CG1092 (uncharacterized protein): (embryonic stage 12, RNA in situ); (embryonic stage 11, RNA in situ)
- CG11200 (uncharacterized protein): (embryonic stage 12, RNA in situ); (embryonic stage 11, RNA in situ)
- CG11714 (uncharacterized protein): (embryonic stage 11, RNA in situ); (embryonic stage 12, RNA in situ)
- CG15211 (uncharacterized protein): (embryonic stage 12, RNA in situ); (embryonic stage 11, RNA in situ)
- CG15695 (uncharacterized protein): (embryonic stage 12, RNA in situ); (embryonic stage 11, RNA in situ)
- CG1637 (uncharacterized protein): (embryonic stage 11, RNA in situ); (embryonic stage 12, RNA in situ)
- CG30043 (uncharacterized protein): (embryonic stage 12, RNA in situ); (embryonic stage 11, RNA in situ)
- CG31431 (uncharacterized protein): (embryonic stage 11, RNA in situ); (embryonic stage 12, RNA in situ)
- CG32486 (uncharacterized protein): (embryonic stage 11, RNA in situ); (embryonic stage 12, RNA in situ)
- CG32982 (uncharacterized protein): (embryonic stage 11, RNA in situ); (embryonic stage 12, RNA in situ)
- CG3597 (uncharacterized protein): (embryonic stage 12, RNA in situ); (embryonic stage 11, RNA in situ)
- CG4829 (uncharacterized protein): (embryonic stage 12, RNA in situ); (embryonic stage 11, RNA in situ)
- CG5850 (uncharacterized protein): (embryonic stage 12, RNA in situ); (embryonic stage 11, RNA in situ)
- CG5853 (uncharacterized protein): (embryonic stage 11, RNA in situ); (embryonic stage 12, RNA in situ)
- CG5854 (uncharacterized protein): (embryonic stage 11, RNA in situ); (embryonic stage 12, RNA in situ)
- CG5958 (uncharacterized protein): (embryonic stage 12, RNA in situ); (embryonic stage 11, RNA in situ)
- CG6805 (uncharacterized protein): (embryonic stage 12, RNA in situ); (embryonic stage 11, RNA in situ)
- CG8034 (uncharacterized protein): (embryonic stage 11, RNA in situ); (embryonic stage 12, RNA in situ)
- CG8289 (uncharacterized protein): (embryonic stage 11, RNA in situ); (embryonic stage 12, RNA in situ)
- CG9171 (uncharacterized protein): (embryonic stage 11, RNA in situ); (embryonic stage 12, RNA in situ)
- CG9663 (uncharacterized protein): (embryonic stage 11, RNA in situ); (embryonic stage 12, RNA in situ)
- cib (ciboulot): (embryonic stage 11, RNA in situ); (embryonic stage 12, RNA in situ)
- Cln7 (Cln7): (embryonic stage 12, RNA in situ); (embryonic stage 11, RNA in situ)
- Col4a1 (Collagen type IV alpha 1): (embryonic stage 11, RNA in situ); (embryonic stage 12, RNA in situ)
- Cortactin (cortactin): (embryonic stage 11, RNA in situ); (embryonic stage 12, RNA in situ)
- cpb (capping protein beta): (embryonic stage 12, RNA in situ); (embryonic stage 11, RNA in situ)
- CrebA (Cyclic-AMP response element binding protein A): (embryonic stage 11, RNA in situ); (embryonic stage 12, RNA in situ)
- crq (croquemort): (embryonic stage 9, RNA in situ); (embryonic stage 10, RNA in situ); 2 more
- cv-d (crossveinless d): (embryonic stage 11, RNA in situ); (embryonic stage 12, RNA in situ)
- Cyp305a1 (Cytochrome P450 305a1): (embryonic stage 12, RNA in situ); (embryonic stage 11, RNA in situ)
- Cyp310a1 (Cytochrome P450 310a1): (embryonic stage 11, RNA in situ); (embryonic stage 12, RNA in situ)
- Dgat2 (Diacylglycerol O-acyltransferase 2): (embryonic stage 11, RNA in situ); (embryonic stage 12, RNA in situ)
- Dip-C (Dipeptidase C): (embryonic stage 12, RNA in situ); (embryonic stage 11, RNA in situ)
- dpr17 (defective proboscis extension response 17): (embryonic stage 12, RNA in situ); (embryonic stage 11, RNA in situ)
- Dred (Dctn1-related): (embryonic stage 12, RNA in situ); (embryonic stage 11, RNA in situ)
- eIF3j (eukaryotic translation initiation factor 3 subunit j): (embryonic stage 12, RNA in situ); (embryonic stage 11, RNA in situ)
- ERp60 (Endoplasmic reticulum p60): (embryonic stage 11, RNA in situ); (embryonic stage 12, RNA in situ)
- fat-spondin (fat-spondin): (embryonic stage 11, RNA in situ); (embryonic stage 12, RNA in situ)
- Fer2LCH (Ferritin 2 light chain homologue): (embryonic stage 12, RNA in situ); (embryonic stage 11, RNA in situ)
- Fkbp14 (FK506-binding protein 14): (embryonic stage 9, RNA in situ); (embryonic stage 10, RNA in situ); 2 more
- fok (fledgling of Klp38B): (embryonic stage 12, RNA in situ); (embryonic stage 11, RNA in situ)
- Gale (UDP-galactose 4'-epimerase): (embryonic stage 11, RNA in situ); (embryonic stage 12, RNA in situ)
- gcm (glial cells missing): (embryonic stage 11, RNA in situ); (embryonic stage 9, RNA in situ); 2 more
- GlcAT-P (Glucuronyltransferase P): (embryonic stage 11, RNA in situ); (embryonic stage 12, RNA in situ)
- Gmppa (GDP-mannose pyrophosphorylase A): (embryonic stage 12, RNA in situ); (embryonic stage 11, RNA in situ)
- gt (giant): (embryonic stage 12, RNA in situ); (embryonic stage 11, RNA in situ)
- Gtpx (Glutathione peroxidase homolog with thioredoxin peroxidase activity): (embryonic stage 12, RNA in situ); (embryonic stage 11, RNA in situ)
- Hexo2 (Hexosaminidase 2): (embryonic stage 12, RNA in situ); (embryonic stage 11, RNA in situ)
- ifc (infertile crescent): (embryonic stage 11, RNA in situ); (embryonic stage 12, RNA in situ)
- Ilp4 (Insulin-like peptide 4): (embryonic stage 11, RNA in situ); (embryonic stage 12, RNA in situ)
- IP3K2 (Inositol 1,4,5-triphosphate kinase 2): (embryonic stage 11, RNA in situ); (embryonic stage 12, RNA in situ)
- jing (jing): (embryonic stage 11, RNA in situ); (embryonic stage 12, RNA in situ)
- kay (kayak): (embryonic stage 11, RNA in situ); (embryonic stage 12, RNA in situ)
- Kaz-m1 (Kazal-type protease inhibitor m1): (embryonic stage 11, RNA in situ); (embryonic stage 12, RNA in situ)
- Keap1 (Keap1): (embryonic stage 12, RNA in situ); (embryonic stage 11, RNA in situ)
- kermit (kermit): (embryonic stage 12, RNA in situ); (embryonic stage 11, RNA in situ)
- l(1)G0196 (lethal (1) G0196): (embryonic stage 12, RNA in situ); (embryonic stage 11, RNA in situ)
- l(1)G0320 (lethal (1) G0320): (embryonic stage 12, RNA in situ); (embryonic stage 11, RNA in situ)
- Lime (Linking immunity and metabolism): (embryonic stage 11, RNA in situ); (embryonic stage 12, RNA in situ)
- MFS12 (Major Facilitator Superfamily Transporter 12): (embryonic stage 12, RNA in situ); (embryonic stage 11, RNA in situ)
- MFS15 (Major Facilitator Superfamily Transporter 15): (embryonic stage 12, RNA in situ); (embryonic stage 11, RNA in situ)
- moody (moody): (embryonic stage 12, RNA in situ); (embryonic stage 11, RNA in situ)
- mrva (minerva): (embryonic stage 12, RNA in situ); (embryonic stage 11, RNA in situ)
- Mvl (Malvolio): (embryonic stage 11, RNA in situ); (embryonic stage 12, RNA in situ)
- nAChRalpha2 (nicotinic Acetylcholine Receptor alpha2): (embryonic stage 12, RNA in situ); (embryonic stage 11, RNA in situ)
- nAChRbeta3 (nicotinic Acetylcholine Receptor beta3): (embryonic stage 12, RNA in situ); (embryonic stage 11, RNA in situ)
- Nagk (N-acetylglucosamine kinase): (embryonic stage 11, RNA in situ); (embryonic stage 12, RNA in situ)
- nclb (no child left behind): (embryonic stage 12, RNA in situ); (embryonic stage 11, RNA in situ)
- nemy (no extended memory): (embryonic stage 12, RNA in situ); (embryonic stage 11, RNA in situ)
- Nhe2 (Na[+]/H[+] hydrogen exchanger 2): (embryonic stage 12, RNA in situ); (embryonic stage 11, RNA in situ)
- NimC4 (Nimrod C4): (embryonic stage 12, RNA in situ); (embryonic stage 11, RNA in situ)
- Npc2g (Niemann-Pick type C-2g): (embryonic stage 12, RNA in situ); (embryonic stage 11, RNA in situ)
- NtR (NtR): (embryonic stage 12, RNA in situ); (embryonic stage 11, RNA in situ)
- P5cr-2 (Pyrroline-5-carboxylate reductase-like 2): (embryonic stage 11, RNA in situ); (embryonic stage 12, RNA in situ)
- Pepck1 (Phosphoenolpyruvate carboxykinase 1): (embryonic stage 10, RNA in situ); (embryonic stage 11, RNA in situ); 2 more
- PH4alphaEFB (prolyl-4-hydroxylase-alpha EFB): (embryonic stage 12, RNA in situ); (embryonic stage 11, RNA in situ)
- phu (phurba tashi): (embryonic stage 11, RNA in situ); (embryonic stage 12, RNA in situ)
- Pxn (Peroxidasin): (embryonic stage 11, RNA in situ); (embryonic stage 12, RNA in situ)
- Rab5 (Rab5): (embryonic stage 11, RNA in situ); (embryonic stage 12, RNA in situ)
- Rab8 (Rab8): (embryonic stage 11, RNA in situ); (embryonic stage 12, RNA in situ)
- Rac2 (Rac2): (embryonic stage 12, RNA in situ); (embryonic stage 11, RNA in situ)
- RhoL (Rho-like): (embryonic stage 12, RNA in situ); (embryonic stage 11, RNA in situ)
- ry (rosy): (embryonic stage 12, RNA in situ); (embryonic stage 11, RNA in situ)
- sau (sauron): (embryonic stage 12, RNA in situ); (embryonic stage 11, RNA in situ)
- scf (supercoiling factor): (embryonic stage 12, RNA in situ); (embryonic stage 10, RNA in situ); 2 more
- Sec24CD (Secretory 24CD): (embryonic stage 12, RNA in situ); (embryonic stage 11, RNA in situ)
- sel (seele): (embryonic stage 11, RNA in situ); (embryonic stage 12, RNA in situ)
- sgl (sugarless): (embryonic stage 11, RNA in situ); (embryonic stage 12, RNA in situ)
- shv (shriveled): (embryonic stage 12, RNA in situ); (embryonic stage 11, RNA in situ)
- sn (singed): (embryonic stage 12, RNA in situ); (embryonic stage 11, RNA in situ); 2 more
- Snx1 (Sorting nexin 1): (embryonic stage 12, RNA in situ); (embryonic stage 11, RNA in situ)
- SPARC (Secreted protein, acidic, cysteine-rich): (embryonic stage 12, RNA in situ); (embryonic stage 11, RNA in situ)
- Sr-CI (Scavenger receptor class C, type I): (embryonic stage 11, RNA in situ); (embryonic stage 12, RNA in situ); 2 more
- srp (serpent): (embryonic stage 11, RNA in situ); (embryonic stage 12, RNA in situ)
- Surf4 (Surfeit 4): (embryonic stage 11, RNA in situ); (embryonic stage 12, RNA in situ)
- TM9SF2 (Transmembrane 9 superfamily protein member 2): (embryonic stage 12, RNA in situ); (embryonic stage 11, RNA in situ)
- TRAM (TRAM): (embryonic stage 12, RNA in situ); (embryonic stage 11, RNA in situ)
- Tsp2A (Tetraspanin 2A): (embryonic stage 12, RNA in situ); (embryonic stage 11, RNA in situ)
- ttk (tramtrack): (embryonic stage 9, RNA in situ); (embryonic stage 10, RNA in situ)
- Ugt317A1 (UDP-glycosyltransferase family 317 member A1): (embryonic stage 12, RNA in situ); (embryonic stage 11, RNA in situ)
- Ugt50B3 (UDP-glycosyltransferase family 50 member B3): (embryonic stage 11, RNA in situ); (embryonic stage 12, RNA in situ)
- Vha68-2 (Vacuolar H[+] ATPase 68 kDa subunit 2): (embryonic stage 11, RNA in situ); (embryonic stage 12, RNA in situ)
- vkg (viking): (embryonic stage 12, RNA in situ); (embryonic stage 11, RNA in situ)
- vri (vrille): (embryonic stage 12, RNA in situ); (embryonic stage 10, RNA in situ); 2 more
- Xbp1 (X box binding protein-1): (embryonic stage 11, RNA in situ); (embryonic stage 12, RNA in situ)
- zfh1 (Zn finger homeodomain 1): (embryonic stage 12, RNA in situ); (embryonic stage 11, RNA in situ)
- ZnT63C (Zinc transporter 63C): (embryonic stage 11, RNA in situ); (embryonic stage 12, RNA in situ)

Identifier: FBbt:00017006
Synonyms: P1 Plasma
Parent terms: is a developing embryonic structure; is a circulatory system primordium; is a head mesoderm derivative; part of late extended germ band embryo; part of embryonic hemocyte primordium; part of dorsal closure embryo
